# rostrocaudal neural tube patterning

Organism: Homo sapiens
Source: Gene Ontology annotations
Aspect: biological process
Evidence codes: IMP mutant phenotype

The process in which the neural tube is divided into specific regions along the rostrocaudal axis.

Genes annotated directly (1):
- ATP6AP2 (ATPase H+ transporting accessory protein 2): involved in, IMP PMID:20093472

Further genes annotated to more specific terms (2):
- SSBP3 (single stranded DNA binding protein 3)
- KDM2B (lysine demethylase 2B)

Identifier: GO:0021903
Parent terms: is a anterior/posterior pattern specification; part of neural tube patterning
Child terms with annotated genes: midbrain-hindbrain boundary development (2)
